Organism: Mus musculus
Source: Enrichr library MGI Mammalian Phenotype 2017
Set type: genes associated with a phenotype

Genes (98):
Kiss1r, Fastk, Riox2, Il1r1, Cd19, Cd40, Ccr2, Dynlt2b, G6pc3, Cerk, Tlr5, Asxl1, Lgals2, Trem1, Pwp1, Tmem127, Acer1, Cxcl15, Speg, Bcl6b, THUMPD3-AS1, Chrna7, Kera, Ypel4, Hax1,
Cftr, Lyst, Mgat4b, Cert1, Myd88, Tet1, Itgal, Chst3, Rab27a, Bag3, Bhlhe41, Zfp36l2, Itgam, Mfng, Mdm2, Gnmt, Ppp2r1b, Serpinb2, Plscr1, Medag, Gfi1, Rac2, Scarf2, C2ORF80, Mc1r,
Stx11, Aldh3b1, Zeb1, Ifnb1, C3, Srpk3, Spi1, Mtor, Arid4a, Btk, Il23a, Sfrp1, Csf3r, Irf5, Il17ra, Cnn2, Mthfd1, Lum, Ppm1j, Slu7, Pfkfb2, Myb, Ccl3, Mfap5, Prkcd,
Sgpl1, Pik3cg, Ifi204, Cd177, Eif3h, Ltbr, Trp53, Hnrnpd, Cxcl5, Mfap2, Cebpa, Cr2, Nampt, Slc37a4, Pla2g10, SERPINB1, Csf3, Pdzk1, Metrnl, Rag1, Cd47, Samd9l, F3

Gene set: MP:0000222 decreased neutrophil cell number
